Organism: Homo sapiens
Source: GTRD 20.06 (part 4 of 6)
Method: at least one ChIP-seq meta-cluster of the factor in the promoter, -1000 to +100 bp from the transcription start site

Bound genes, continued:
C1orf174, DPYSL2, CEP44, SLC35D4, PPP5C, WDR19, ZNF714, CAV2, FRMD5, ENSG00000197536, DYNC1LI2-DT, UBASH3B, ENSG00000275772, IBA57, AC116036.2, SMARCC1, KBTBD7, RNVU1-26, AC026691.1, RGS1, SYP, RN7SL499P, UBE2G2, CBLL1, BCAS3,
ZFR, POLR2B, INPP1, DLST, EP400P1, TBC1D16, TNKS2, RIOK2, FBL, INKA2, NUDT4, AC245041.2, P4HB, H2AC21, ATF3, ENSG00000283084, ENSG00000221990, MAPDA, NMT1, AC005606.2, ENSG00000279528, SLC25A39, MAOA, TEX56P, MT-ATP8,
ENSG00000261759, APBA3, VASH1, AL353708.3, ENSG00000280362, AK1, ENSG00000283233, SEL1L, ZDHHC17, RPAIN, LARS2, CCDC102B, ZNF215, ZNF37A, EGR1, MAP3K8, TNKS, STK33, MTND5P11, TTC19, AARS1, CYB5A, ACAA1, CBLN3, AC004471.1,
DPY19L4, LUC7L3, RBFOX2, ARFIP2, AC022007.1, EYA2, AC007881.3, SUGT1P3, AP001180.2, LINC02532, RAD54L, ENSG00000279889, BORCS5, FOXO3, U2SURP, INCA1, LMNA, S100A6, ADAT1, IQCN, ENSG00000270136, ENSG00000273154, IDH1-AS1, AC026471.4, PSEN2,
PTPRS, PRR13, ARFRP1, MRPL35, TRAF3IP2, TMEM116, FXN, AC145285.3, CHMP1B, FCER2, ZSWIM7, FARS2, LYPLAL1-DT, ANKRD36C, HACD4, SNX19, CARMIL3, INTS2, GAREM2, FASTKD4, TMX2-CTNND1, CUL3, SNORD24, TST, NCAPH,
ENSG00000177337, RUSF1, NEK1, AC008914.1, SLC2A11, ENSG00000244036, SNORD104, ZBTB44, ENSG00000259251, CNBP, TSKU-AS1, ZNF697, TM6SF2, CBLL1-AS1, AL392172.1, ENSG00000229647, DBNDD1, TAX1BP1-AS1, DNAH7, CHTF8, LINC02772, MRPL30, FRG1JP, ENSG00000279691, C3P1,
RIPK2, RNU4-75P, AL392046.1, DYNLT4, ZNF567, RFC4, IGSF3, MTMR14, CACNG6, LINC01910, PGAM1, TXNL4A, ITGA7, PPP1R3C, KCNE1, EOLA2-DT, WDR91, ADGRA2, ZBTB5, RCN3, UTP6, DAAM1, ZMAT5, GSK3B-DT, ELAC2,
SIPA1L1, STPG2, ENSG00000264668, AC010271.2, ZMYM2, SPATA2L, PCK2, SPMAP2L, NCEH1, FBXO36, ENSG00000248538, EBF1, TRIP10, CAPN5, ANKLE2, DDX39B, GLIS2, XKRX, RABL2B, IGLV1-40, ENSG00000226853, LINC00160, RNASEH2B, TTYH1, WWC3,
TMCO1, ANKRD52, PCDH10, PDE8A, ENSG00000235494, PHKB, HIGD1A, PCBP1-AS1, SRP68, MIMS1, RTN4, TSEN2, TDP1, WDR20, TRA2A, RILPL1, RPS6, RSBN1L, ZNF675, KLHDC1, KTN1-AS1, KHNYN, PTP4A1, RPL36A, ENSG00000259984,
C1QTNF6, ENSG00000249590, AC006058.3, ENSG00000272086, HMGB2, AMIGO3, TOP2B, CDC37L1-DT, LINC01013, MIR3928, NTS, OXNAD1, MAGEE1, ENDOD1, PPARG, CARMIL2, ZNF383, AC025048.1, MIR31HG, UQCRB, TAX1BP1, SLC44A3-AS1, ENSG00000269590, AL357314.1, ABCA4,
TASP1, CLNS1A, ENSG00000253701, EIF3F, RMI2, HOXB3, MIR3678, ENSG00000231793, LBX2, TTBK2, AC243547.2, LNPK, SMG7, HNF4A, ENSG00000253395, TAF4, PTPMT1, LGALSL, MILIP, HGH1, ENSG00000279942, ENSG00000258503, ZDHHC12, NEDD4L, TRIR,
SLC12A5-AS1, RNY3P11, TEX41, AC023347.1, AC078846.1, VLDLR-AS1, C2, ENSG00000266955, IGF2R, AC137630.3, HEBP2, PTPN12, BCL2A1, MTPN, SH3BP2, CSRNP2, RPS16, UBAC2, AL078612.1, LIMA1, AC015802.5, PUF60, INPP5D, ITCH, BOD1,
CDK5RAP3, FRAT2, DUSP10, ENSG00000276784, ZNF621, AMOTL2, ABCA15P, PARP16, SELENOI, MCCC2, DHH-AS1, EOGT, INO80E, MRM1, PRRC2A, LRRFIP1, ANXA8, FTSJ3, GLP2R, ZC3H10, MICAL3, PHLPP2, MTF1, ENSG00000205794, ENSG00000267322,
ST3GAL5, AC021549.1, TARBP2, ACBD3, AL136982.7, GPN2, STXBP1, HSPA4, NDUFS8, ATOSB, CIAPIN1, ETFB, HR, ENSG00000279775, ZCCHC9, PLD6, RHPN2, GOLT1B, RNF40, AURKA, ARFGEF1-DT, ENSG00000263212, NUDT14, ENSG00000265916, RN7SKP172,
MIR4706, LOC124901827, AKAP8, IPMK, CCL3L3, TTC41P, DDAH1, ODF2, RWDD4, ENSG00000269859, ENSG00000063587, MARCHF2, ARAP3, MLEC, BICDL1, KATNBL1, AC011455.1, CREB5, H3C13, DEPDC7, ENSG00000197182, WASF2, TXLNGY, PPP3CB, STRIP1,
MRPL45, DUSP19, LCN15, PIK3C2B, ENSG00000279021, TBC1D8B, AC245014.1, AC078802.1, ZNF852, ENSG00000241146, CACNA2D4, CT66, AL807752.2, PPP6C, FAM220A, ENSG00000236172, SBF1P2, OPTN, SRA1, ALG12, PSKH1, TNFSF12-TNFSF13, FADD, OCIAD1, ENSG00000260572,
BYSL, SLC2A13, SHLD2, CAPN10, LINC02259, BCDIN3D, TGS1, SNHG31, TMEM161A, ENSG00000272645, LONP1, GSTK1, TENT5A, MRPS6, ENSG00000283224, PROCA1, AC005920.1, ENSG00000267280, VPS36, VTN, PAPOLG, SCAND1, SDHAP1, RNF139-DT, MRPS30-DT,
PLEKHG1, COQ8B, TTLL9, TZMP1, ENSG00000225880, C1RL-AS1, TRAF3, ZBTB38, ATP6V0E1, ZNF33B, SNORD12, AMN1-AS1, AGK, TCFL5, LAMP2, CGRRF1, IARS2, ITGB5, CASKIN2, CCNY, ENSG00000269514, NLE1, LINC01392, CTNS, CLN6,
C1GALT1C1L, USP41P, C1orf159, TRAM1, STARD9, MAP3K21, TEAD3, DLGAP4-AS1, MBOAT2, AC067930.1, PRKAR1A, ENSG00000266256, AKR1B10, MT-TC, CSF2RA, ATF7-NPFF, ANKRD27, ERCC4, SMAP2, ADPGK-AS1, ATG4D, FDFT1, LINC02608, FAF1, SUSD1,
TPBG, LINC01089, ADD1, ENSG00000254692, RFFL, KCNG1, EIF1AY, SNORA33, FOXRED1, ABCA6, P3H1, TMEM267, SART1, ENSG00000213160, EIF4G2, AC010973.2, TMEM14A, ENSG00000258957, AC091271.1, FHL1, IFRD1, ELP5, RNF11, SLC35H1, PGM1,
UPF3B, TP53BP1, ATP6V1D, CORO1A, ENSG00000232298, ANAPC16, RNU1-2, ENSG00000271099, HYI, CAPS2, GPX3, ENSG00000186854, FHOD3, ENSG00000239911, TNFAIP8, EIF2AK4, RSF1, TPRKB, CSNK1G1, RAB26, TOB2, MYO1F, UCHL5, GABBR1, PCOLCE-AS1,
POLR3GL, DDX54, UBXN7, ABCF3, KIAA0586, TFAP2C, AC127024.4, LOC105372295, SLC25A33, PPP1R3E, RRS1, FAM32A, ENSG00000279212, PI4K2A, ANAPC15, IGF1R, ZNF692, MX2, CIB1, NT5M, ENSG00000279713, ARHGEF26-AS1, PDCD11, SS18L2, ATF6-DT,
CCNB2, GOPC, NSMAF, HELB, FOXN2, SESTD1, AP003419.2, ENSG00000238290, LOC107984195, NCAPD3, FAM76B, MLST8, ENSG00000228791, NOL9, SEC1P, TTTY14, PSMC6, ENSG00000280187, BSG, FIBCD1, CDKL2, IFT122, MPIG6B, HECTD2, ACKR3,
AC080013.5, SLC7A5, ZIM2-AS1, UBE2M, ENSG00000178636, BTN2A2, CIPC, LRPPRC, MHENCR, ENSG00000270673, CCZ1P1, MEN1, SCRN2, WDR18, SPRY4, NUP160, AC015908.4, AC022613.2, KLHDC10, ENSG00000270753, ENSG00000237955, QSOX1, S100A16, RMC1, AL450267.1,
UBAC1, CA5BP1, WWP1, FBXO5, SREK1IP1, RRP9, SNHG1, PSME3, FHIP2A, CA11, SNHG10, AL590714.1, AL513320.1, PCYT1A, FN1, ENSG00000213262, AC053503.5, RNU6-563P, USP44, ANK1, LINC02987, SMYD5, R3HDM2, ST6GALNAC3, RPS27,
AC090409.1, NSUN6, NUTF2, CDCA4, CDT1, ENSG00000272967, ICMT, SNORA63, SNORD34, SCMH1-DT, ANTKMT, CATIP-AS1, HOXD8, ABCB6, HARS2, HM13-AS1, KIAA0513, ENSG00000255872, TMBIM6, SEC24C, TTC39A, ICAM4-AS1, PAWR, MTCL3, POLR2L,
TFB2M, MYCL, LDHD, SDCBP2-AS1, COX11, RB1-DT, RBM4B, SF3B6, SORBS1, HMGN2, ZNF428, SUOX, SPIB, PSMC1, TRIM68, LOC105369908, TMED8, TNFRSF6B, ZNF341-AS1, CFAP97, NSUN7, SOCS1, ASPHD1, DIMT1, ZNF532,
ENSG00000244627, TRAIP, SORBS2-AS1, UTP11, KTI12, PLS1, AGO2, DNAJC14, MEIS1, SEPTIN1, MROH8, THAP11, LINC02909, ZNF620, PRKACA, LINC01960, COMT, WDR31, H4C12, NUFIP2, NATD1, SH3D19, FLVCR1, DGUOK-AS1, F2RL3,
RHAG, PRUNE1, BEX2, CNPY2, ENSG00000203804, RNFT1, ENSG00000271784, RBM42, OLA1, BDNF-AS, SNX27, TTC23, FITM2, SLC35D2, LSS, ZNF14, NDE1, EDA2R, SEC61G-DT, AL645939.4, RNU5D-1, CSNK1D, HSD17B7, ENSG00000269303, ENSG00000273046,
YTHDF1, APPL1, ANKRD26, SLC68A1, JARID2, PSAP, AC092295.1, ZBTB2, CNOT9, ATP1A1, LNP1, ZNF543, MPI, EML2, MALT1, CREBBP, MIR142HG, LOC105376060, SRGN, COL6A1, PHYHIP, ENSG00000258568, HSPBAP1, CRTC2, PORCN,
MIR548H3, BBLNP1, NECAP1, VDR, ENSG00000280303, MNAT1, CCNQ, ENSG00000218586, LOC105375924, HYOU1, NOMO1, AC007250.1, RAB3GAP1, ADGRB2, DNAJC19, AC009120.2, SACK1D, PTPRG-AS1, AL355802.3, NCR3LG1, LEPR, FAM8A1, GPSM3, MIR3978, MIS18A,
MIR6860, ENSG00000276958, MED20, TNNC2, SMARCA2, KIAA1143, AC016588.1, LHFPL7, ATP6V0A2, FAM149B1, LINC01128, HDAC3, TOLLIP, PRKCH, LIG3, TMPO-AS1, AHNAK2, ARL6IP4, LOC105370103, ZNRF3-AS1, AC005486.1, SAXO1, TECPR2, ENSG00000243193, PODNL1,
ESR2, ENSG00000263620, CTNNAL1, LINC02739, ARMCX5-GPRASP2, FAM135A, PRKN, NFKBIB, HSD3B7, RPP30, TOMM7, SPATA33, CHCHD1, LAP3, OGDH, ENSG00000255139, SLC25A38, SPON1, DDR2, CISH, ENSG00000245261, ANKRD13C, UGT2A1, HOOK2, MANBA,
GALNT4, SETD2, PRPF4, ZNF550, LINC00494, PTPRM, DAZAP2, RAB40C, LOC105274304, ADIPOR1, SRP19, ASF1A, ZNF571, ZNF496, SEPSECS, ZBTB18, CHMP7, SNX2, FGD1, LYPLAL1, AL365295.1, PLGRKT, FBXO4, ATP8B4, ENSG00000224988,
ANKRD37, ST6GALNAC6, AF124730.1, OST4, ANK3, NXT1, TBC1D25, RNU6-912P, JSRP1, ENSG00000267001, CROCCP2, RNU6-990P, RAB11A, ZNF747, RAB3A, PDE7A, MIOS, DAGLA, FEN1, ENSG00000279455, CIC, ENSG00000245910, FAXDC2, TRIM38, NMRAL1,
SYPL1, DYNC1H1, SLC35B1, ENSG00000223896, AC010654.1, STK4, MSI2, PODXL, OSBPL1A, FAM124A, AC002310.4, SRP14, CHML, ENSG00000258728, PISD, ERLIN1, ENSG00000169084, ITPK1, VPS4B, ENSG00000258186, SP140, CMKLR2, ENSG00000244239, TMEM120A, DSP,
TNIP1, SNX16, ENSG00000272438, CAPN1, RABGGTB, FBRS, ENSG00000179101, ENSG00000254027, GAR1-DT, AC008507.2, PLA2G4E-AS1, CBR4, RPS11, SLC52A1, BCAS2, SMAD3, MXRA8, PGK1, ENSG00000273472, COLCA1, AHCYL2, ZIC2, CYP4F11, ENSG00000279086, CEP97,
RPL23AP8, AC139887.1, ENOX2, RACK1, STUB1, TBL2, ENSG00000283549, CHD1L, TERC, ENSG00000230992, ENSG00000198211, LURAP1L, MRPL54, PXDC1, ZNF185, TMEM164, ENSG00000280231, CLEC3B, RNF10, ENSG00000260565, CIART, ATR, PPP4R3B, MPP3, AMZ2,
TG, SLC6A9, EXOSC7, TAF1C, ZNF74, UPF3A, STMN1, CD48, ZZZ3, AQP11, HS3ST3B1, AP1S3, STXBP3, MTUS1-DT, CEP250, BIRC3, RHOG, WDR41, DST, HNRNPR, NNT, AC007639.1, TRAPPC13, DNAJC30, SLC30A6-DT,
CCDC137P1, DUSP2, DCDC2, SERPINH1, PRKAA2, EOLA2, MATR3, GATAD2B, EEF2, AC087752.3, RIPK1, DIDO1, ZNF217, CYTH1, AC243585.1, ZNF692-DT, HNRNPUL2-BSCL2, LINC02243, LINC00602, MAP3K20, ENSG00000226314, ME2, GUSBP1, TENM4-AS1, IMPDH1,
SKA1, LHX4, WDR55, ENSG00000272822, SRD5A3, SUCLA2, MGAT2, ENSG00000271219, AP1B1, NUS1, STX7, ENSG00000219487, AC092687.1, CDC42EP2, CMAHP, LIN52, ANGPTL4, SEL1L3, IQSEC2, TMEM277P, ENSG00000281010, NDUFA11, MINDY3, ENSG00000267532, MIR99AHG,
EIF5B, SFXN4, ENSG00000275294, ADH4, FUNDC1, RHOBTB1, TIMM29, ADCY7, S100A13, CLEC16A, MC1R, SEC61G, DNAH11, LOC100507250, PABIR3, ENSG00000229862, NUCKS1, NTMT1, TMEM150A, ANKRD50, CCDC127, ZNF500, ACTMAP, EIF1AD, PSMB8,
EFNA5, TSR3, ASAH1, RAB24, MTO1, ENSG00000276185, AC009118.2, ENO1, ALDH16A1, LINC01115, GATM, LMAN2L, GIN1, LAMA4, LARP4B, MAP3K14, ZDHHC20, RNA5SP334, CEBPB-AS1, NKD2, AC015712.1, KIAA0753, AP5S1, MRPL42, SLFNL1,
METTL22, CMBL, FANCI, KPNA5, AL049775.2, KAT2B, LOC122526780, BTNL12P, ZNF79, RN7SL32P, METTL25, NEURL2, SIPA1, PNPLA3, LOC107984948, ABCB8, KIF11, MTERF1, LINC00472, ENSG00000267282, VPS26B, USP37, AC139530.1, ZNF767P, HDAC8,
ENSG00000228782, RNF141, AFAP1L2, ENSG00000267618, AKR1B15, ARHGEF19, RN7SL472P, AC015802.4, CYTIP, HIST2H2AA3, AC068724.1, TM4SF4, CCM2L, AC003102.1, ENSG00000249352, CNOT7, KHDRBS3, PTPN22, PCNX4-DT, HPS4, ENSG00000263585, RPL9P24, YBX1, ENSG00000271959, DKFZP434A062,
GTF2A1, KLHL6-AS1, EMID1, TRAJ37, LOC105378482, TRIM59, ENSG00000233691, ZNF724, ENSG00000272081, ENSG00000273677, PLTP, LINC00629, CCDC106, CLHC1, MTMR12, FANCB, AC092807.3, MIGA1, PRELID2, ATP7B, SYT12, ENSG00000249776, SDAD1P1, ZWILCH, ZMAT4,
RRS1-DT, ELMO2, ZCCHC10, CUEDC1, UBAC2-AS1, CBY1, DUSP14, MYOT, ATF6B, AC117490.2, ENSG00000225975, RBMS1, SLC37A4, PIEZO2, AC023669.1, ZNF561-AS1, USP2-AS1, ZMYND12, TBC1D10A, MRPL51, FLJ13224, PKNOX1, NUFIP1, SRP14-DT, B4GALT7,
GLRB, CENPNP1, IRF2, CENPL, AP000864.1, HELLS, WDR27, SAXO6, CUTA, DHRS11, AC008147.1, ZNF503-AS2, KNOP1, SLC4A11, SUV39H1, RNF220, MIR4536-1, DCLRE1B, PVR, CEP170B, DTX4, SLIRP-OT1, AL139412.1, ENSG00000237004, NDUFAF8,
DDHD1-DT, SELENON, SETX, NPM1, C1orf53, CXCR6, DNMBP, AL358790.1, TAS1R1, TMEM248, ZNF205, CACNB3, ENSG00000279227, UQCC6, NCOA5, VWA5A, PTPRU, LINC00254, BLZF1, ENSG00000263884, ANAPC1, OSCP1, TSC22D4, ENSA, ENSG00000274922,
VWA5B2, PPT2-EGFL8, ARRDC4, HECW2-AS1, AC093865.1, MBLAC1, AL135905.1, ENSG00000228350, IFI30, SAMD15, MBTPS2, KCNIP2, PYURF, GALNT7, RPS2P37, MTCYBP18, ZNF519, STXBP4, DDRGK1, NTHL1, PRPS1, NOL6, AC012358.3, NMD3, ASCC2,
GYS1, OSBPL6, RPS18P1, ENSG00000231584, RPL5, RN7SKP43, G3BP2, B3GAT3, PANX1, INTU, GAS2, CAMLG, PPIL4, KATNIP, NHSL3, IRF2BP1, MSH6, DPH2, ANXA2R-AS1, CLDN14-AS1, LINC00112, RNF122, MIR4458HG, ENSG00000232445, HSD17B12,
ADH5, INAVA, AMN1, PXK, PLEKHA1, PROSER2-AS1, RPL12, AC025442.1, CKAP2-DT, ENSG00000267261, QTRT2, PALLD, NBAS, CDA, RRP7A, FBN3, ENSG00000255568, C2orf15, GNA15-DT, H3-3A, AC104695.4, LINC02090, OTULINL, SDK1, ENSG00000248334,
ENSG00000205361, ENSG00000228709, ASB16-AS1, NFRKB, BCAS4, PATZ1, AL020997.2, NBPF19, SNAPC4, WNK2, RESF1, GAREM1, SANBR, CCDC78, FAM86JP, HDHD5-AS1, GPAT3, ENSG00000260641, PARD6G, ENSG00000279114, PRSS22, KLHL36, MAML2, CALCOCO1, TRAPPC14,
NUP42, AC002310.2, HAS3, RBMS3-AS2, MIR4531, HEATR5A-DT, AC026471.1, ENSG00000228175, SLC2A8, GPS1, KITLG, PPP3CC, TAF3, ELP2, TLCD4, TIPE1, SH3GL1, MSL3P1, CRY2, AC015813.4, ATP11C, SLC16A4, ZSWIM1, PAFAH1B1, THBD,
SNORD101, RAI14, EPCIP-AS1, GPX2, AC128687.2, ENSG00000277705, PHF19, MEX3D, CEP164, MIR647, NENF, BPNT2, HOXA6, SNIP1, ENSG00000267173, ABCF1, VHL, BCAN, MAP2K5, ZNF658, NUDCD3, BCS1L, LAMTOR5, ENSG00000251301, NPHP4,
SOCS3-DT, EID3, SMIM10L2A, KRT7-AS, WDR87, SLC38A10, SPCS3, AL161640.1, ENSG00000248101, METRNL, TMED7-TICAM2, ENSG00000257062, RBM27, RANBP6, MAN2B2, AC008443.4, ENSG00000262304, KBTBD6-DT, ERMP1, BCAM, RMDN3, ENSG00000234695, SSB, KLHL21, ALG1,
VANGL2, TOM1L1, EXD3, TMF1, MTREX, TBC1D10B, STX10, ENSG00000260992, GPR63, ZNF286B, AQP10, USP3, YTHDF2, PLEKHG4B, RAB3IP, ENSG00000272721, PPP1R16A, P3H2-AS1, SNX29, CTDP1-DT, ENSG00000267905, REPIN1, ISY1-RAB43, SLC25A53, LSM12,
HAUS2, SH2D6, FBXL12, PCBP3, PROP1, KCTD21-AS1, NQO2-AS1, BRAP, RDH10-AS1, MIR4470, CHD1, TPGS2, VAMP4, ZEB2, LPXN, FOXJ3, SLC33A2, LOC101926907, MTFR2, FAM234B, SLC35B2, MIDEAS, ZNF286A, LINC01730, SDCBP2,
EHF, CCDC107, STARD6, COPS5, ENSG00000229836, INTS13, HNRNPF, AJAP1, CLDN14, MIPOL1, NPL, CNIH4, PTPN7, ULK1, ZNF284, ENSG00000272647, ENSG00000252204, WIPI1, ENSG00000270177, ENSG00000273049, SETD1B, ENSG00000257649, ENSG00000277878, XPO6, NBPF11,
AL135818.1, GNB4, UCHL3, AL122125.1, PPP6R2, UBALD2, TIRAP-AS1, BRPF1, GAS7, CCL3-AS1, FAM227A, LFNG, MIR3178, VPS16, AC005779.2, ENSG00000279538, HSPG2, SLC29A2, KEAP1, PUDP, RNF14, DHX16, ENSG00000245904, IRX5, TAGLN2,
REV1, ENSG00000270868, FN3K, RGS16, SH3GLB2, CACTIN, SFXN1, PRPF8, ITGAE, MIATNB, RPL37P14, CCDC28B, EPM2AIP1, POLE3, FNBP4, SLC22A5, RNF44, ATG9B, CDIPTOSP, BET1L, MORN2, ENSG00000227036, ANKFY1, ENSG00000229582, RAB33A,
SH3BP4, ENSG00000234494, C3orf62, C17orf75, ENSG00000259098, ENSG00000231655, AREL1, IGSF9B, FAM171B, R3HDM2-DT, USP33, LDAH, TMEM52, LGR4, SLC35F5, PLEKHO2, AL022157.1, NAA35, ENSG00000279489, SSC5D, HSF1, IL13RA1, AK7, RMP24, GAR1,
ZKSCAN5, ANXA11, SLC25A10, LRP11, RCC2, IL23A, ENSG00000234311, EXOSC8, RPS6KB1, AC005696.1, ELOA-AS1, ENSG00000253822, GGH, SEMA3G, GYG1, IRF9, PARD6A, RNASET2, ENSG00000255145, ENSG00000267629, ENSG00000257327, LHPP, PDHX, RAP1GAP, SLC25A37,
USP20, GAS6-DT, ST3GAL2, CTTNBP2NL, H2AC16, GNG2, ENSG00000225302, RRAS2, DNA2, AL133387.2, MED29, HS1BP3-IT1, LAMA3, MED15, AACS, AIFM1, NPW, DDX24, TMEM60, FNBP1L, ENSG00000256861, COSMOC, MOB1A, RNF25, AL445647.1,
MYH9, ENSG00000227710, AC133550.2, PSME2P3, AC069023.1, TSPAN1, TWSG1, ZNF623, ZNF248, PARP3, UXT, MRPL40, ARHGEF2-AS2, TBL1XR1, AL731577.2, ENSG00000253720, GRK5, ZNF470-DT, GPRC5C, EEF1A1P23, PGM3, ZSCAN25, FERMT1, WDR53, GTF2H4,
BST1, CYBA, LTN1, AL606519.1, ZNF585B, ENSG00000238287, LMTK3, ENSG00000251151, VN2R10P, GRN, CLDN6, SKIL, ODR4, DFFA, KAT8, AFG2B, EMG1-1, ENSG00000267120, FLVCR1-DT, RPL24, GPAA1, ZNHIT6, AC005786.2, BMP6, ZFHX3,
METTL9, DDX31, PPP1R12B, SLC61A1, ENSG00000227671, AC112220.2, VMA21, TMEM43, ENSG00000258404, NKIRAS1, FCSK, SLC39A13, DNASE1L1, INTS9, STAR, CKAP4, CCR1, IFT22, FOXQ1, PSMD7, RNU1-1, AC010325.2, LENG8, RBCK1, CDKN1B,
ENSG00000251685, NFKB2, MTHFD1, FADS3, ENSG00000223509, ITM2B, IL40, NALF2, PHKA1, ENSG00000261304, LINC01435, PDCD6, PSMD14, MAP3K9-DT, ENSG00000235214, RPS6KA1, TOB1, ENSG00000183514, DNAJC6, ACTRT3, NT5DC3, C5orf47, LINC01956, BAZ2B, SAPCD2,
C1orf56, SEM1, ZNF542P, TMX2, CMTM6, ENSG00000250771, SNAPC5, LLPH, SFSWAP, AL391834.2, CALU, ZUP1, MRPL55, MYBBP1A, CRKL, MELTF, PER2, VGLL2, AFAP1, KAAG1, ENSG00000258256, ENSG00000243993, SIL1, CDC14B, PTBP3,
ENSG00000233483, RBM14-RBM4, CRYM, LOC124900275, ADSL, PMM1, PDS5A, FAAP20, SRRM5, HOMER3, SEMA4D, RBM7, TMEM72-AS1, TOP3A, SENP1, RNVU1-14, RNF170, MGAT4A, OMA1, PTPN1, AC021188.1, MAP3K5, POLM, CCDC15, BMP1,
GATA3, UBE2N, ARSB, MET, ENSG00000265028, GALNS, LOC127814295, ADAM10, LARGE-AS1, TIGD5, HUWE1, COMMD7, RCN1, AL133453.1, RNVU1-34, GHRHR, ENSG00000270332, SPHK1, AC009133.2, KDM3A, PEMT, IPO11, GPR160, MIR600HG, RHOD,
MT-TA, C19orf12, ENSG00000228043, ENSG00000260537, FKBPL, LOC124907725, PTPN13, SOX2-OT, TARS1, RDM1P5, WDFY3-AS2, ENSG00000229388, NTPCR, DNAJA1, USP43, KLHL2, ANKS6, LTO1, DANCR, CRIP3, POMGNT2, OXA1L, PRC1-AS1, USP25, UGT2B15,
SLC4A3, ENSG00000270419, CDK10, SPATA6, LMO4, ATP11B, FAIM, ENSG00000231296, ARAP2-AS1, AL109976.1, ENSG00000236017, LINC01825, ADGRG2, ENSG00000251445, KRT8P12, MIR137HG, CLASP1, CBARP, POLR3K, ST3GAL6, ZNF418, CDH8-AS1, CCDC125, PSORS1C2, ARMCX3,
ZNF26, SMU1, RN7SL521P, ISCU, TMX4, CLDN12, UBA6-DT, DOCK11, NADSYN1, ENSG00000238266, RRAGC, KBTBD11-AS1, GLRX, ITFG2-AS1, AC135050.5, B3GALT9, RELL2, LINC02569, SLC16A1, NEMP2-DT, CDC42EP3, TWSG1-DT, DNAJC28, SKA2, SNORD3J,
MPND, HNRNPAB, TRIM11, CENPK, VCPIP1, MED6, ENSG00000277602, HDAC11-AS1, ATRX, ENSG00000259164, PPHLN1, DEFB124, CHST7, GK, PAM, AMH, DUSP4, CYBC1, AC005828.4, NAA50P2, SARS1, GPRC5D-AS1, ENSG00000227543, ENSG00000111671, ZNF774,
MGST2, KIF1C, LRRC43, EMG1, HNRNPUL2, LINC03146, CHM, METTL2B, GPX1, TUBB4B, ETV2, DVL1, CDKAL1, ZNF343, CENPC, TMEM208, AC073957.1, COX20, ENSG00000205622, SMAP1, TMT1B, ENSG00000273674, TEX14, ENSG00000257135, ANKRD9,
TATDN1, TXN2, MIR181A2HG, MOB4, DLL1, PLRG1, AC069185.1, SAMD8, SPATA13, AL162231.2, HFE, ANKRD13C-DT, CPOX, ENSG00000263809, ENSG00000105793, CSNK2A2, MFNG, VKORC1, RNF216P1, ROM1, GOLGA2, SNX8, HIP1, HERC4, LOC124900193,
LAMTOR4, TRAPPC3, H2BC26, ATAD5, EFL1, ANKUB1, ENSG00000218996, QRICH1, TRMO, ENSG00000257488, PACSIN3, DTWD2, MARK3, VSIG10, SAYSD1, TUBA4A, DENND2B, ADAT3, CCN2, ENSG00000283263, UBE2J1, CYP4B1, FOXD3, INTS1, ENSG00000279684,
EIF3B, SEMA3A, FOXJ2, NHERF2, STAM2, SLC2A4RG, HM13, LINC01972, ZNF554, TSC22D2, NICOL1, ASXL2, KCTD15, NEK6, AL121772.2, KIF2A, CLINT1, SLC43A3, AC025287.2, ARHGEF2-AS1, ATAD3A, ENSG00000276089, ENSG00000275645, VIM, PRKAR2A-AS1,
RAD52, ZNF211, MRPL27, ZNF292, ENSG00000222439, SEC11A, CHCHD5, PTPN4, ECHS1, GGNBP2, NXT2, CNOT6, RABGAP1, AC025162.2, ANO10, MYO10, ATP2B1, TAF9B, CLK1, RAB4A, GATC, KCNQ1, CXCL3, ZNG1B, AC110769.2,
NDUFB5, PPAN-P2RY11, MEIS2, SLC41A3, H4C4, ID2, AC124067.4, RBM22, ZFP36L1, WDR26, FAM234A, RNASEH2A, AL118558.3, DDIT4-AS1, SEC61A2, VPS33A, BLK, CEBPA, LGALS3BP, AK2, MIR4673, ENSG00000226510, RFX5, MLX, CWF19L1,
ENSG00000226243, PITPNC1, AC016027.1, TACSTD2, SENP3, HAUS8, MAPT, FUCA2, MAP3K2, AC006159.2, CTBP2, KIAA0930, TAFAZZIN, SNORD114-28, GPALPP1, CNNM1, GOT1, HNRNPH1, CYTH3, CORO1C, PEX1, THAP2, NEU4, CDV3, ARPC1A,
GNG13, CT62, FIBP, C3orf52, SLC2A3, LINC02777, HECTD3, LOH12CR2, AC005921.2, PI4K2B, ENSG00000282206, KNTC1, MELK, WNT1, RNF5, HNMT, MANCR, CISD2, GADD45A, AASDHPPT, NOTCH4, RBPJ, SNF8, ZC3HAV1, SGO1,
TLE4, ZNF408, TARS3, ENSG00000242337, ECE1, TMEM70, PARP4, AJ009632.2, EXOC3L4, HTR5BP, MIR3681HG, BZW1, KIFAP3, ENSG00000224311, PDXDC2P, PRKAR2A, MRPL33, TRIO, TMEM161B-DT, CSE1L-DT, HMGCL, ENSG00000253669, UBE2B, DNAL1, TRPM6,
PCMT1, ALPP, EOLA1, CCR10, RPL32P27, RHBDF2, WDSUB1, FO704657.1, SETD5, AP000781.1, ZFP91, ZCCHC8, ENSG00000232874, CHKB-DT, RABIF, C4orf51, HMGN1P32, ENSG00000279277, MCUB, QSER1, MYO1E, MAP4K5, BAK1, RAB18, MZT2A,
FAN1, KBTBD3, U47924.2, LRP8, AURKB, ZNF789, SRPRA, SENP6, ZNRF3, TRAM2, SNORA55, GNPAT, NDUFC1, LHFPL2, AP001628.1, UGP2, C2CD3, SDR39U1, STK32C, MOCOS, SMG6, HMGXB4, CBX8, LMCD1, TAF9,
AP003419.3, CRMP1, WDR5B, LYSMD3, DGKE, ENSG00000258741, DCAF6, PYCR3, DNAJC10, CDK4, RPS6KC1, NAP1L1, RAB3GAP2, MPC1, NCSTN, ENSG00000279164, ITPR1, OSTCP1, KMT5A, SMARCA5, CEP68, ZMYM4, ENSG00000268870, WHAMM, DELE1,
CCDC146, AC112907.1, ENSG00000260112, SLC6A8, ENSG00000255507, SPAG6, MIR548AL, TMEM260, GPC6, GET3, RNF225, CUL4A, MIR4476, CFAP157, INSL4, TAP1, SDC4, SIGMAR1, GALNT11, TGIF1, RANBP3, AC012409.4, GOLPH3L, RGS2, RAP2A,
MCRIP2, GJC1, SENP5, ENSG00000260018, AC008080.3, FGB, RMND1, LINC00463, ACOT11, FBN1, SPDYC, MTTP, SECISBP2, CRAT, AJ003147.2, ZNF573, LINC00706, ZNF134, LINC01600, MGLL, PPP2R5A, ENSG00000248161, MED19, EPAS1, SNUPN,
BZW2, ZNF576, ENSG00000277599, CPLANE1, ENSG00000256594, TRIM45, SLC49A3, PLD1, AL359182.1, TACC1, SNORC, SLC35E4, RPL21P18, TTI2, ENSG00000268400, SKAP2, XTBD1, HHEX, TP53I11, MON1A, ERF, RAB11FIP1, ENSG00000270775, MCM7, PMEL,
DNAJC24, FDXACB1, MIR193A, SH3PXD2A, ARHGAP21, DRC5, DCTN6, ENSG00000245750, TTC27, KPNA3, TPR, ENSG00000236751, AQR, ENSG00000277142, PBX2, RGL1, GLB1L, PHF5A, LINC01287, SLC12A2, ENSG00000261496, DGKH, LOC124900268, HDAC6, PLAU,
MYO1C, CRACD, SNCAIP-AS3, GTPBP6, BBOF1, NSD3, CFAP58-DT, TIMELESS, SMIM2-AS1, HDX, CYB561A3, LINC02747, LINC02102, AC243585.2, HSPA13, ENSG00000236936, EIF3H, PPP2R2D, SPAG7, RNU7-27P, NRF1, AGA, CTDSP1, AC124276.1, ADCY1,
ALG14, NUBP1, ZNF566-AS1, ZFYVE19, DCAF17, TUT1, ZC3H13, BCOR, KCTD21, MIR5692C2, FBLN1, TMEM87B, TXNDC11, SIRAL1, KDM5D, RXRB, EMC8, HMGN5, POLE, ST7-AS1, AC004231.3, BCYRN1, SAT1, CD68, SLC10A7,
PAN2, ENSG00000278982, SOX9-AS1, MLH3, ENSG00000260093, GORASP1, QARS1, TP53I13, LOC124909376, ABCA5, AC009961.1, ACOT1, CCDC169, HOXD10, RGS3, AP1G1, ENSG00000176912, ENSG00000272162, IRAG1-AS1, METTL17, CDCA7L, TTC1, LRRC8E, ASB9, KIAA2013,
ID2-AS1, ENSG00000227398, VPS37D, TRAPPC9, NFE2, PRMT5, DYNLL2-DT, METTL27, AC009127.1, ZNF316, ENSG00000223653, DDIT3, HLA-DMA, ENSG00000279620, SMARCD1, KNSTRN, GGCT, INO80, ALOX5, MKNK1, RFT1, ZNF175, SMIM26, GIHCG, SERINC4,
SGMS2, MRPS10, SUGCT, STK17B, CATSPER2P1, TRGV7, RDX, H1-2, RERE, SNORA78, SHROOM3, ENSG00000213148, MYBL2, MIPEP, ENSG00000188002, YPEL3-DT, EFNB1, DDX49, SPCS1, CHID1, ARHGEF25, SNORD43, WBP11, PCDHGB1, REXO4,
DHX57, TBCC, KATNAL2, RIGI, SETDB1, REL, AL031432.3, EDC4, ZNF704, FBXO32, ATP5F1A, ECSIT, CLPP, KNDC1, YWHAB, METTL14, ENSG00000266202, ASH1L, LINC02356, PGGHG, PTPRK, SPRED1, ANKRD7, AKTIP, CCNO-DT,
GNG12-AS1, STARD7, RNVU1-21, ATP2A2, OPRL1, PRICKLE2-DT, IER5L, GTSE1, ENSG00000251484, PEDS1, ZBTB1, HNRNPD, BTRC, ZFPM1, SCYL2, MYO9A, PRR14L, KIF13A, AC020922.4, ARID4B, FBXO3, SMARCD3, SPTBN5, APTR, RNF6,
SLC25A5, SMC4, NTAQ1, AP004609.3, MINDY2, C11orf68, BLOC1S5, MRPL50, MRPS5, ATP6V0A1, TMEM41A, ENSG00000227438, TMEM256, STAT4-AS1, RNU6-380P, TLE1, LOC124903398, GLUD1P2, TPM4, BRSK1, ENSG00000269107, MIR3187, ENSG00000264920, KLF16, CDK2AP1,
SLC45A2, SSRP1, GPR141, AC079070.1, MFSD1, AC099541.1, LMO7, KRT80, DNPH1, CT69, TMEM258, RGCC, ZNF517, SDHAF2, ATP6V0D1-DT, SEPHS1, RGS5, SORBS3, ODC1, PTPA, NIPSNAP1, TRMU, RHOV, OR7E14P, SNORD35A,
UPP2, PRDM9, ZCWPW1, VMP1, RAD23A, FBXO43, SYNGR3, DGKA, RAVER2, AGBL5, SNRPD2, ADAR, DMTN, ENSG00000273860, AC147067.1, PAQR5-DT, PCLO, ENSG00000261420, RAB3B, SPECC1L, SEC61A1, TGFBR2, SMYD2, KCNIP2-AS1, ENSG00000272896,
LOC124906209, EEIG2, ETNK1, LRRC49, FTX, RBBP7, UGT2B28, RC3H1-DT, IPO5, PIPOX, BDKRB1, ENSG00000268107, ABCE1, TMC6, ENSG00000253893, KLHL29, LMLN, RAB8B, PIF1, CDK1, ETS1, REV3L, UBE3A, ZNF823, MTA2,
ICA1, BMERB1, INPP5F, AC090527.3, ZAR1L, ORC4, HOXA7, UBE2L5, PPIL3, CDK5RAP2, ENSG00000148362, ZMAT3, GOSR1, AC087521.3, HECA, BX323046.1, BX890604.1, GMFB, ENSG00000250815, ENSG00000261886, THUMPD1, HMGB3, ING3, ACOX2, MAN1A1,
LINC02615, NOLC1, PLSCR3, ALDOA, PDCD7, SLC4A7, TMEM263-DT, MISP, ENSG00000261485, TOX4, H2BC6, AL358472.4, TMEM201, E4F1, MAP1LC3B2, CNOT3, SNORA3A, GLMP, GINS1, NUB1, FBXO22, LOC101929270, ZBTB7B, ZNF691, TIAL1,
GNAQ, DENND4B, ENSG00000282870, DOC2B, BSCL2, STRIP2, ARMCX4, ODF2L, TMEM198, ASIC4, DGCR8, ZNF695, ITGA5, ACE, ENSG00000224467, ENSG00000245468, SLC33A1, LTA4H, TMED2, RBM18, CAPNS1, REXO5, ENSG00000251639, PEAK1, ENSG00000253320,
STK36, ADCY9, BUD23, EIF2B3, AP005264.4, PRDM11, KIF5B, NFKBIE, USP8, SPINK4, MTHFD2L, SLC5A3, NRROS, SLC25A29, MZF1, RHCG, ACTN4, ENSG00000283143, GZF1, LINC02863, CLNK, ENSG00000227706, AL158151.3, TMED3, TIMM10B,
LIFR-AS1, JMJD1C, EBPL, ENSG00000226441, ENSG00000214646, RHOA, DHX36, EMC7, INTS6-AS1, MIS12, MT-TV, MIR4710, EIF6, LINC01111, SMIM7, ENSG00000260274, BBS10, ZNF721, ENSG00000281420, STK3, ENSG00000271888, GNAZ, DYNC2H1, CEP131, NPIPB2,
ENSG00000278217, ZFHX3-AS1, MPDU1, SYT5, BAG6, ARIH2, ENSG00000280277, PDCL3, RANBP10, BANK1, LINC02722, TCEAL4, RPRD2, HPCAL1, ZNF107, SLC66A3, SNORA65, ADCK2, SUDS3, PRRT3-AS1, CPEB2-DT, ATN1, RN7SKP241, FBXO28, DDC,
FAU, BTAF1, CHAF1A, MINK1, ATXN7, RNU6-1340P, HS2ST1, AIF1L, INPP5K, CCR7, CUL9, STK17A, LINC00607, MYO18A, TACR1-AS1, AC090206.1, INTS12, HEXIM2-AS2, TBCEL, GMPPB, LBR, FRS3, RIC1, ENSG00000279320, SNRNP27

Factor: BCL3 (BCL3 transcription coactivator)
